IRF7 (interferon regulatory factor 7)
Homo sapiens, ChEA3 tissue library, prostate

Content: genes co-expressed with the factor in samples of this tissue

Co-expressed genes (300):
HELZ2, OAS3, IFI35, IRF9, CIMAP1B, PARP10, UBE2L6, OAS2, EML3, STX5, MOB2, OAS1, HEXD, SIPA1, ANKRD13D, ARAP1, MAP3K11, PIDD1, SLC8B1, RASSF7, GSDMD, GDPD5, CTD-2521M24.13, KLC4, ACSF2,
MCRIP1, DHX58, TRADD, ETV4, ZFYVE27, LGALS3BP, WDR13, OGFR, CHST2, ATG2A, TOM1, HLA-C, PYROXD2, CA4, EPS8L2, TYMP, IFITM1, ATG16L2, ST3GAL4, MAPK8IP3, ARFGAP1, FHIP1B, ULK1, TCIRG1, RECQL5,
SPSB3, SIGIRR, TBC1D10A, IFIT3, ZFPL1, INPP5K, PNPLA2, STARD10, IGHMBP2, CDKN1C, HDAC5, SLC39A13, VPS37C, NPEPL1, SLC5A1, HSH2D, ARHGAP27, TRIM21, APBA3, PML, SGSM3, HDAC6, PEX6, RNF121, ISG15,
SH3GLB2, TRIM8, HERC6, PLAT, ZFTRAF1, MUS81, SAXO4, SIRT3, USP9YP11, ENTPD6, ENGASE, SMTNL1, TSNARE1, POLL, DEAF1, VASN, IFIT1, LOXL4, PIM3, RNF31, PFKL, YJU2B, IFI27, TOP6BL, RFNG,
POFUT2, PTK7, TMEM45B, PRYP3, B3GAT3, ARFGAP2, TNFRSF11A, FZR1, USP20, UBALD1, SPI1, HLA-B, RELA, SLC38A10, TAP1, PGAP3, UCKL1, LMF2, SHFL, GRK2, CYBC1, BATF2, SYVN1, SLC35H1, SNX15,
UNK, IFIT2, TYK2, LHPP, RAB40C, APBB1, PGS1, HDAC7, TBC1D3, FRMD8, FLYWCH1, TEPSIN, DNM2, ASPSCR1, PHRF1, IGSF8, ARMC5, SLPI, RBMY1KP, TMUB2, RP11-427G18.1, CORO1B, OGFOD3, PIGQ, PTDSS2,
SPAG4, EXD3, DDX60, TMEM259, SLC66A2, FPR3, OFD1P12Y, RHBDF1, RUSF1, RNASEH2C, NATD1, PARP9, REC8, DLG2, F5, SLC15A3, ST14, XYLT2, FN1, PPP1R12BP2, FERMT3, TJAP1, LIME1, PLSCR1, DNAJC4,
TPPP3, USP9YP19, STAT2, PRY2, ETV7, RGS11, CNOT12, RAB43, RBMY2AP, TFEB, MAN1B1, PLXNB2, SMPD3, STAT1, RBMY1J, STXBP2, CDY15P, KIF7, INPPL1, NOX1, PPP2R5B, IFI44L, EPHB3, IFITM3, BAD,
RP11-958N24.1, PKD1P1, TUBGCP6, ELOCP11, ELOCP16, CSNK1D, TRPT1, PKD1, KCTD13, SCRN2, PLD2, CRYBA4, PPP6R2, ANXA11, AKAP8L, B4GALT7, GALNT18, XKRYP4, XKRYP5, ME3, NME3, GNPTG, KISS1R, BRSK2, CACNB1,
SELENOO, OSBPL7, UBE2Z, MED26, CD5, SPRY4, ARHGEF17, DGCR2, CCS, TENM4, DENND6B, USP9YP30, USP35, PGLS, IRF3, SOX21, OTUD5, SUSD6, WNT3A, SLC26A11, EXOC7, LOXL1, ELOCP17, SIN3B, NLRC5,
CLCN7, USP9YP12, LRRC75B, PELI3, CBLN3, OFD1P10Y, GPRC5C, RANBP3, MGAT1, ELL, MAP2K7, CASKIN2, BST2, SYT9, TMC6, FAM219A, CDY12P, CDY13P, NCKAP5L, ZNF784, GLI4, TSC2, UBXN6, H2AP, RHBDD3,
CHKB-CPT1B, RELT, MYO9B, CORO7, ZNF219, ZNF335, ARRDC1, TRAFD1, ZNF358, CPT1B, CMTR1, SLC25A28, ARFIP2, SUN2, RP11-665E10.5, UBALD2, WBP2, PGAP6, COG1, AC007322.7, HLA-A, REREP2Y, CUL9, STK11, SLC5A12
